PMC4287105 F3
Homo sapiens, Enrichr library PFOCR Pathways 2023

Study: PMC4287105
Set type: genes read from a pathway figure of a published paper
Resource: https://pfocr.wikipathways.org/

Genes (21):
ALDOB, ALDOC, DLAT, DLD, ENO1, ENO1B, ENO2, GAPDH, GAPDH-PS15, GCK, GPI, HK2, LDHA, MPC2, PC, PCK2, PCX, PFKP, PGAM2, PIGQ, PKLR
